Organism: Homo sapiens
Source: MSigDB C2, Enrichment Map gene sets

Genes (42):
ACOX1, APOA2, CITED2, CREBBP, DUT, EHHADH, EP300, FABP1, HSD17B4, JUN, LPL, MAPK1, MAPK3, ME1, MED1, MRPL11, MYC, NCOA1, NCOR1, NCOR2, NFKBIA, NOS2, NR0B2, NR1H3, PDGFA,
PIK3CA, PIK3R1, PPARA, PPARGC1A, PRKACG, PRKAR1A, PRKAR1B, PRKCA, PRKCB, PTGS2, RB1, RELA, RXRA, SP1, SRA1, STAT5B, TNF

Pathway: BIOCARTA_PPARA_PATHWAY
